Organism: Homo sapiens
Source: Enrichr library BioPlex 2017
Set type: proteins that physically interact with the named protein or belong to its complex
Resource: http://bioplex.hms.harvard.edu/

Genes (24):
- NGEF (neuronal guanine nucleotide exchange factor)
- KLHL2 (kelch like family member 2)
- CCDC120 (coiled-coil domain containing 120)
- DCTN6 (dynactin subunit 6)
- PDGFD (platelet derived growth factor D)
- NEXN (nexilin F-actin binding protein)
- CSPP1 (centrosome and spindle pole associated protein 1)
- MIS18A (MIS18 kinetochore protein A)
- DCTN2 (dynactin subunit 2)
- RHOC (ras homolog family member C)
- ACTBL2 (actin beta like 2)
- LOC554223
- UQCRH (ubiquinol-cytochrome c reductase hinge protein)
- BCL7C (BAF chromatin remodeling complex subunit BCL7C)
- MAPK8IP3 (mitogen-activated protein kinase 8 interacting protein 3)
- RPS19BP1 (ribosomal protein S19 binding protein 1)
- GPS2 (G protein pathway suppressor 2)
- INAVA (innate immunity activator)
- RIC8A (RIC8 guanine nucleotide exchange factor A)
- CAPZA2 (capping actin protein of muscle Z-line subunit alpha 2)
- BMERB1 (bMERB domain containing 1)
- DEFB127 (defensin beta 127)
- ACTR1B (actin related protein 1B)
- DCTN1 (dynactin subunit 1)

Gene list: ACTR10
